Gene list: cilium assembly (GO:0060271)
Species: Drosophila melanogaster
Database: FlyEnrichr library GO Biological Process GeneRIF
Set type: genes linked to the term through PubMed papers that mention both

Genes (9):
polo, Root, atk, Cdk1, ana1, hmw, Sas-4, asl, Cep135
